Transcription factor: KLF6 (KLF transcription factor 6)
Species: Homo sapiens
Database: ChEA3 tissue library, adipose
Content: genes co-expressed with the factor in samples of this tissue

Co-expressed genes (300):
LRRFIP1, ZFP36L2, KLF4, MCTP1, ELF1, RBBP6, IL6R, CD93, ZFP36L1, MCL1, NFATC2, CELF2, BICRAL, PELI2, ETS2, PTPRE, LRCH1, SASH1, MAP3K8, TSHZ2, UPP1, KLF7, SPRY1, CYTH1, GPCPD1,
ANKRD12, KDM7A, EMP1, SFPQ, TCF4, HECA, S1PR1, PELI1, FOSB, NDRG1, ABLIM1, WDFY2, EDN1, NLRP3, ELOVL7, PRKCH, SPATA13, AGO4, EPAS1, A2M, AC006978.6, TACC1, KLF11, PLXDC2, NUMB,
ERICH1, WASF2, JUN, NKTR, KCTD12, FLI1, IKBKB, KLF9, TLDC2, ITSN2, GAS7, NFATC1, PGM5, RNF38, TXNIP, DUSP1, KMT2E, SEC14L1, ETS1, CBLB, JMJD1C, WIPF1, EDA, RCSD1, ARPIN,
SAMD4A, LYN, PER1, SWAP70, IL15, PIK3R5, SIDT1, PALM2AKAP2, GPR183, FRY, DOCK8, SOCS2, FRMD4B, SRSF4, NCOA7, ZNF326, FNBP4, SRSF5, ELF2, CPNE8, ZNF704, FILIP1L, KDM3A, FNIP2, HLA-E,
ASXL1, NBPF10, INPP5D, ZFP36, RNF19A, MGAT4A, MARCHF1, DNAAF9, MYO6, SHE, AFF1, KLF10, C5AR1, ARHGAP15, AVPR1A, AFDN, EIF4EP1, N4BP2L1, MTUS1, MYSM1, RP11-452D12.1, CD34, PBRM1, DOCK4, ATP8A1,
FHL5, ARID4A, TNRC6A, SRRM1, MLXIP, CREB5, RHOJ, FAM13C, ADGRE2, MLLT6, PAK2, OTULINL, LUC7L2, MFSD6, FGD5, RPS6KA3, PLCXD3, SYNJ1, WDFY4, MEF2A, LRRC8C, SPARCL1, TIMP3, NFIB, NR2C2,
FLT1, RP11-383F6.1, CSGALNACT1, SON, TRIM33, CD37, SUN1, INPP4A, MTSS1, USP12, MLKL, CD2AP, CHD1, SESTD1, SEMA6A, FCHO2, NR5A2, REV1, ST6GAL1, LPCAT2, TGOLN2, SNX1, TEK, EPB41L2, DOCK2,
GPRASP1, WAC, SHROOM4, SH3BGRL2, ITPKB, ZNF655, ZFC3H1, MSN, SIPA1L2, TGFBR2, H3-3B, ARHGAP27, USP36, USP4, PKP4, ARHGAP26, EEF2K, DNAJC19P5, WSB1, MDM4, STARD8, DYSF, CCNI, RPL21P44, CCDC186,
PLEKHH2, NTRK2, MS4A7, SPAG9, MAFB, PRKCB, CTNND1, OTUD4, DENND11, SHTN1, NCOA1, PIAS1, APOLD1, GPRIN3, MAP2, MYO5C, PTAFR, CLIC2, HNRNPH1, SAMSN1, ADAM28, CAST, TNFRSF1B, CXCR4, ESYT2,
SMC5, TLR1, CASP10, PDCL3P5, KTN1, SRSF11, DSC2, VAV3, MRTFB, N4BP2L2, CNOT6L, FBXO11, CPM, ERG, AGFG1, RNF180, FCHSD2, PTPRB, EHD4, MAST4, TTYH2, PNISR, SH3D19, FOS, SLC11A2,
BNIP2, ADGRL4, ATP11A, PTPRJ, CNTNAP3B, PLCL1, ALPK1, LCP2, CDS2, PTGER4, BAZ2A, BRD10, RFX2, PHLDB1, FGL2, SYK, SLC10A6, PPP1R15A, PIK3CG, PTPN12, PCF11, PLSCR4, CEP68, KIAA1671, MYO1F,
ALOX5, ELK3, BMPR2, YTHDC2, RBM25, CFLAR, SOCS3, PNRC1, RFX3, NPIPB5, RP11-807C20.2, TMEM150C, FMNL1, LYST, TM6SF1, PRELP, HYCC2, CYBB, KLF3, CSRNP1, LAMA3, PLSCR1, CCDC88C, EPS15, YTHDC1
